Organism: Xenopus tropicalis
Source: Gene Ontology annotations
Aspect: molecular function
Evidence codes: IBA biological aspect of ancestor; IEA electronic annotation

Genes annotated directly (2):
- gys1 (glycogen synthase 1): enables, IEA; IBA
- gys2 (glycogen synthase 2): enables, IEA

GO term: alpha-1,4-glucan glucosyltransferase (UDP-glucose donor) activity
Catalysis of the reaction: [(1->4)-alpha-D-glucosyl](n) + UDP-alpha-D-glucose = [(1->4)-alpha-D-glucosyl](n+1) + H+ + UDP.
Identifier: GO:0004373
Synonyms: glycogen (starch) synthetase activity; glyucogen (starch) synthase activity
Parent terms: is a alpha-1,4-glucan glucosyltransferase (NDP-glucose donor) activity; is a UDP-glucosyltransferase activity
